regulation of protein polymerization (GO:0032271)
Caenorhabditis elegans, WormEnrichr library GO Biological Process AutoRIF

Set type: genes linked to the term through PubMed papers that mention both

Genes (26):
air-1, arx-1, arx-2, arx-5, arx-6, arx-7, cas-2, ced-10, dlk-1, fozi-1, igdb-2, klp-7, lim-6, plk-1, ptrn-1, rib-1, rib-2, spd-2, spd-5, tac-1, unc-40, unc-6, unc-60, unc-73, wsp-1,
zyg-9
